Organism: Schizosaccharomyces pombe
Source: PomBase single-locus phenotype annotations

Genes whose perturbation gives this phenotype (2):
- swi6 (heterochromatin (HP1) family chromodomain protein Swi6): swi6delta (deletion, Chromatin immunoprecipitation experiment) PMID:20661445
- clr4 (histone lysine H3-K9 methyltransferase (Suv39) Clr4): clr4delta (deletion, Chromatin immunoprecipitation experiment) PMID:20661445

Phenotype: decreased histone H2A phosphorylation at subtelomeric heterochromatin during mitotic S phase
A cellular process phenotype observed in the vegetative growth phase of the life cycle in which histone H2A phosphorylation occurs to a lower extent than normal at subtelomeric regions during S phase of the mitotic cell cycle. All histone H2A phosphorylation may be affected, or phosphorylation of specific sites on histone H2A may be decreased.
Identifier: FYPO:0002611
Synonyms: decreased histone H2A phosphorylation at subtelomere during mitotic S phase; decreased histone H2A phosphorylation at subtelomeric heterochromatin during S phase during vegetative growth; reduced histone H2A phosphorylation at subtelomeric heterochromatin during mitotic S phase
Parent terms: is a decreased histone H2A phosphorylation during vegetative growth
